GO term: negative regulation of maintenance of mitotic sister chromatid cohesion, telomeric
Species: Mus musculus
Database: Gene Ontology annotations
Description: Any process that stops, prevents or reduces the frequency, rate or extent of maintenance of mitotic sister chromatid cohesion, telomeric.
Identifier: GO:1904908
Synonyms: down regulation of maintenance of mitotic sister chromatid cohesion, telomeric; down regulation of maintenance of mitotic sister chromatin cohesion at telomere; down regulation of maintenance of sister chromatin cohesion at telomere at mitosis; down regulation of maintenance of telomeric mitotic sister chromatin cohesion; down-regulation of maintenance of mitotic sister chromatid cohesion, telomeric; down-regulation of maintenance of mitotic sister chromatin cohesion at telomere
Parent terms: is a negative regulation of maintenance of mitotic sister chromatid cohesion; is a regulation of maintenance of mitotic sister chromatid cohesion, telomeric
Regulates: negatively regulates maintenance of mitotic sister chromatid cohesion, telomeric
Aspect: biological process
Evidence codes: IEA electronic annotation; ISO sequence orthology; ISS sequence or structural similarity

Genes annotated directly (3):
- Atrx (ATRX, chromatin remodeler): involved in, IEA; ISO
- Tnks (tankyrase, TRF1-interacting ankyrin-related ADP-ribose polymerase): involved in, IEA; ISO
- Trir (telomerase RNA component interacting RNase): involved in, ISS; IEA; ISO
